# galactose metabolic process

Organism: Rattus norvegicus
Source: Gene Ontology annotations
Aspect: biological process
Evidence codes: IBA biological aspect of ancestor; IDA direct assay; IEA electronic annotation; IEP expression pattern; ISO sequence orthology

The chemical reactions and pathways involving galactose, the aldohexose galacto-hexose. D-galactose is widely distributed in combined form in plants, animals and microorganisms as a constituent of oligo- and polysaccharides; it also occurs in galactolipids and as its glucoside in lactose and melibiose.

Genes annotated directly (8):
- B4galt1 (beta-1,4-galactosyltransferase 1): acts upstream of or within, ISO
- Chst1 (carbohydrate sulfotransferase 1): involved in, ISO
- Gale (UDP-galactose-4-epimerase): acts upstream of or within, ISO | involved in, IEA
- Galk1 (galactokinase 1): acts upstream of or within, ISO | involved in, IDA PMID:6259949; IEA; ISO
- Galk2 (galactokinase 2): involved in, IEA; IBA
- Galm (galactose mutarotase): involved in, IEA; ISO
- Galt (galactose-1-phosphate uridylyltransferase): acts upstream of or within, ISO | involved in, IEA; ISO
- Ppargc1a (PPARG coactivator 1 alpha): involved in, IEP PMID:23022596; IEP PMID:23159434

Further genes annotated to more specific terms (5):
Glb1l3, Glb1, Mgat1, Glb1l, Pgm1

Identifier: GO:0006012
Synonyms: galactose metabolism
Parent terms: is a hexose metabolic process
Child terms with annotated genes: galactose catabolic process (9)
